Timothy syndrome
Homo sapiens, GenCC gene-disease validity submissions

Identifier: MONDO:0010979

Genes (1):
- CACNA1C (calcium voltage-gated channel subunit alpha1 C): strong (autosomal dominant, Ambry Genetics); definitive (autosomal dominant, ClinGen) PMID:8392192 PMID:15454078; strong (autosomal dominant, Labcorp Genetics (formerly Invitae)) PMID:15454078 PMID:15863612; definitive (autosomal dominant, G2P) PMID:15454078 PMID:15863612
